Organism: Gallus gallus
Source: Gene Ontology annotations
Aspect: biological process
Evidence codes: IEA electronic annotation

Genes annotated directly (1):
- MTHFD1L (methylenetetrahydrofolate dehydrogenase (NADP+ dependent) 1 like): involved in, IEA

GO term: formate biosynthetic process
The chemical reactions and pathways resulting in the formation of formate, also known as methanoate, the anion HCOO- derived from methanoic (formic) acid.
Identifier: GO:0015943
Synonyms: formate anabolism; formate biosynthesis; formate formation; formate synthesis; formic acid biosynthesis; formic acid biosynthetic process
Parent terms: is a formate metabolic process; is a monocarboxylic acid biosynthetic process
